Organism: Rattus norvegicus
Source: Rat Genome Database disease ontology annotations
Evidence codes: ISO sequence orthology

Genes annotated directly (2):
- Ext1 (exostosin glycosyltransferase 1): ISO from ClinVar PMID:10679937
- Gli2 (GLI family zinc finger 2): ISO from ClinVar PMID:25741868

Further genes annotated to more specific terms (11):
Cep290, Ext2, Gh1, Hspg2, Igf1, Il6st, Lifr, Pde4d, Plcb4, Pth1r, Ptpn11

Disease: exostosis
A hyperostosis that involves formation of new bone on the surface of preexisting bone.
Identifier: DOID:203
Synonyms: bony outgrowth; exostoses; orbital exostosis; swimmer's exostosis
Parent terms: is a hyperostosis
Child terms with annotated genes: hereditary multiple exostoses (10); Osteophytes (2)
